# Eif4g2

Organism: Mus musculus
Source: miEAA, NPInter mature

microRNAs (15):
mmu-miR-325-3p mmu-miR-374b-3p mmu-miR-465c-3p mmu-miR-7229-5p mmu-miR-344e-3p mmu-miR-381-3p mmu-miR-411-3p mmu-miR-344d-3p mmu-miR-322-3p mmu-miR-465a-3p mmu-miR-410-3p mmu-miR-465b-3p mmu-miR-33-3p mmu-miR-539-3p mmu-miR-369-3p
